norepinephrine transport (GO:0015874)
Mus musculus, miEAA, GO Annotations indirect mature

microRNAs (25):
mmu-miR-129-2-3p, mmu-miR-3085-3p, mmu-miR-302a-3p, mmu-miR-297a-5p, mmu-miR-1896, mmu-miR-5127, mmu-miR-295-3p, mmu-miR-1b-3p, mmu-miR-150-5p, mmu-miR-291a-3p, mmu-miR-3087-3p, mmu-miR-471-3p, mmu-miR-3064-5p, mmu-miR-3470b, mmu-miR-129-1-3p, mmu-miR-5125, mmu-miR-302b-3p, mmu-miR-294-3p, mmu-miR-1983, mmu-miR-412-3p, mmu-miR-3097-5p, mmu-miR-694, mmu-miR-3110-5p, mmu-miR-302d-3p, mmu-miR-105
